microRNA set: PSD3
Species: Homo sapiens
Database: miEAA, miRTarBase mature

microRNAs (55):
- hsa-miR-519a-3p
- hsa-miR-372-3p
- hsa-miR-4427
- hsa-miR-4423-5p
- hsa-miR-302c-3p
- hsa-miR-520c-3p
- hsa-miR-4768-3p
- hsa-miR-182-3p
- hsa-miR-519b-3p
- hsa-miR-200c-3p
- hsa-miR-302d-3p
- hsa-miR-513a-3p
- hsa-miR-152-5p
- hsa-miR-17-5p
- hsa-miR-4433a-3p
- hsa-miR-373-3p
- hsa-miR-597-3p
- hsa-miR-5187-3p
- hsa-miR-20b-5p
- hsa-miR-302a-3p
- hsa-let-7b-5p
- hsa-miR-520d-3p
- hsa-miR-4784
- hsa-miR-744-3p
- hsa-miR-3664-3p
- hsa-miR-218-5p
- hsa-miR-130b-5p
- hsa-miR-374c-5p
- hsa-miR-20a-5p
- hsa-miR-200b-3p
- hsa-miR-548ap-3p
- hsa-miR-4680-3p
- hsa-miR-548t-3p
- hsa-miR-1266-5p
- hsa-miR-6501-5p
- hsa-miR-3606-3p
- hsa-miR-765
- hsa-miR-655-3p
- hsa-miR-519c-3p
- hsa-miR-429
- hsa-miR-520e-3p
- hsa-miR-326
- hsa-let-7e-5p
- hsa-miR-4759
- hsa-miR-3150b-3p
- hsa-miR-8084
- hsa-miR-520a-3p
- hsa-miR-520b-3p
- hsa-miR-95-5p
- hsa-miR-513c-3p
- hsa-miR-302e
- hsa-miR-216a-5p
- hsa-miR-4518
- hsa-miR-302b-3p
- hsa-miR-548aa
